# Capillary

Organism: Homo sapiens
Source: Enrichr library Jensen TISSUES
Set type: genes or proteins expressed in a tissue or cell type
Resource: http://tissues.jensenlab.org/

Genes (102):
- MMP9 (matrix metallopeptidase 9)
- CSAD (cysteine sulfinic acid decarboxylase)
- AGTR1 (angiotensin II receptor type 1)
- DESI2 (desumoylating isopeptidase 2)
- MAPK3 (mitogen-activated protein kinase 3)
- NPPA (natriuretic peptide A)
- NPHS2 (NPHS2 stomatin family member, podocin)
- RNASE1 (ribonuclease A family member 1, pancreatic)
- AQP1 (aquaporin 1 (Colton blood group))
- SMPD1 (sphingomyelin phosphodiesterase 1)
- GML (glycosylphosphatidylinositol anchored molecule like)
- TF (transferrin)
- PDCD10 (programmed cell death 10)
- KNG1 (kininogen 1)
- PRPF3 (pre-mRNA processing factor 3)
- NPPB (natriuretic peptide B)
- HMOX1 (heme oxygenase 1)
- CCL2 (C-C motif chemokine ligand 2)
- ACE (angiotensin I converting enzyme)
- ACVRL1 (activin A receptor like type 1)
- TARBP2 (TARBP2 subunit of RISC loading complex)
- PRDM10 (PR/SET domain 10)
- INS (insulin)
- SAMHD1 (SAM and HD domain containing deoxynucleoside triphosphate triphosphohydrolase 1)
- LALBA (lactalbumin alpha)
- ETNK1 (ethanolamine kinase 1)
- XK (X-linked Kx blood group antigen, Kell and VPS13A binding protein)
- RRBP1 (ribosome binding protein 1)
- ABCG2 (ATP binding cassette subfamily G member 2 (JR blood group))
- MMD (monocyte to macrophage differentiation associated)
- CUL3 (cullin 3)
- REN (renin)
- LRP2 (LDL receptor related protein 2)
- PNMA2 (PNMA family member 2)
- PTP4A2 (protein tyrosine phosphatase 4A2)
- GCG (glucagon)
- COL4A3 (collagen type IV alpha 3 chain)
- LMBRD1 (LMBR1 domain containing 1)
- POP4 (POP4 ribonuclease P/MRP subunit)
- CD68 (CD68 molecule)
- CASP3 (caspase 3)
- SCN2A (sodium voltage-gated channel alpha subunit 2)
- INTS6 (integrator complex subunit 6)
- CD2AP (CD2 associated protein)
- WDTC1 (WD and tetratricopeptide repeats 1)
- IL6 (interleukin 6)
- MPO (myeloperoxidase)
- EPO (erythropoietin)
- KLK4 (kallikrein related peptidase 4)
- TGFB1 (transforming growth factor beta 1)
- ANTXR2 (ANTXR cell adhesion molecule 2)
- HBQ1 (hemoglobin subunit theta 1)
- FTSJ3 (FtsJ RNA 2'-O-methyltransferase 3)
- FTSJ1 (FtsJ RNA 2'-O-methyltransferase 1)
- NOS3 (nitric oxide synthase 3)
- F2 (coagulation factor II, thrombin)
- ABCB1 (ATP binding cassette subfamily B member 1)
- PGC (progastricsin)
- KRT75 (keratin 75)
- IL1B (interleukin 1 beta)
- TIMP1 (TIMP metallopeptidase inhibitor 1)
- MMP2 (matrix metallopeptidase 2)
- SCX (scleraxis bHLH transcription factor)
- FOXF1 (forkhead box F1)
- AMELY (amelogenin Y-linked)
- AQP5 (aquaporin 5)
- GPIHBP1 (glycosylphosphatidylinositol anchored high density lipoprotein binding protein 1)
- APOE (apolipoprotein E)
- AMELX (amelogenin X-linked)
- HBE1 (hemoglobin subunit epsilon 1)
- HBB (hemoglobin subunit beta)
- CRP (C-reactive protein)
- IGF1 (insulin like growth factor 1)
- PGF (placental growth factor)
- TRIM37 (tripartite motif containing 37)
- LPA (lipoprotein(a))
- NPHS1 (NPHS1 adhesion molecule, nephrin)
- HBD (hemoglobin subunit delta)
- MB (myoglobin)
- SERPINE1 (serpin family E member 1)
- APOB (apolipoprotein B)
- CSN2 (casein beta)
- RASA1 (RAS p21 protein activator 1)
- ALB (albumin)
- LYZ (lysozyme)
- MGAM (maltase-glucoamylase)
- SERPINC1 (serpin family C member 1)
- ZIC3 (Zic family zinc finger 3)
- SNRPB (small nuclear ribonucleoprotein polypeptides B and B1)
- ADM (adrenomedullin)
- AKT1 (AKT serine/threonine kinase 1)
- HTR7 (5-hydroxytryptamine receptor 7)
- KRIT1 (KRIT1 ankyrin repeat containing)
- CDIPT (CDP-diacylglycerol--inositol 3-phosphatidyltransferase)
- MLX (MAX dimerization protein MLX)
- PKD1P1 (polycystin 1, transient receptor potential channel interacting pseudogene 1)
- SARNP (SAP domain containing ribonucleoprotein)
- EDN1 (endothelin 1)
- AVP (arginine vasopressin)
- TAC1 (tachykinin precursor 1)
- HBA2 (hemoglobin subunit alpha 2)
- MYSM1 (Myb like, SWIRM and MPN domains 1)
